Organism: Homo sapiens
Source: Enrichr library Orphanet Augmented 2021
Set type: genes associated with a disease
Resource: http://www.orphadata.org/

Genes (101):
- ALDOA (aldolase, fructose-bisphosphate A)
- ATP5F1B (ATP synthase F1 subunit beta)
- ATP5MC3 (ATP synthase membrane subunit c locus 3)
- BTF3 (basic transcription factor 3)
- C1QBP (complement C1q binding protein)
- CCT5 (chaperonin containing TCP1 subunit 5)
- CCT7 (chaperonin containing TCP1 subunit 7)
- CCT8 (chaperonin containing TCP1 subunit 8)
- CDC123 (cell division cycle 123)
- CIAPIN1 (cytokine induced apoptosis inhibitor 1)
- COPS3 (COP9 signalosome subunit 3)
- COPZ1 (coat protein complex I subunit zeta 1)
- CSTF2 (cleavage stimulation factor subunit 2)
- DARS1 (aspartyl-tRNA synthetase 1)
- DCTPP1 (dCTP pyrophosphatase 1)
- DDOST (dolichyl-diphosphooligosaccharide--protein glycosyltransferase non-catalytic subunit)
- DPM1 (dolichyl-phosphate mannosyltransferase subunit 1, catalytic)
- DRG1 (developmentally regulated GTP binding protein 1)
- EFTUD2 (elongation factor Tu GTP binding domain containing 2)
- EIF2S1 (eukaryotic translation initiation factor 2 subunit alpha)
- EIF3D (eukaryotic translation initiation factor 3 subunit D)
- EIF3I (eukaryotic translation initiation factor 3 subunit I)
- EIF3M (eukaryotic translation initiation factor 3 subunit M)
- EIF4A3 (eukaryotic translation initiation factor 4A3)
- EIF4H (eukaryotic translation initiation factor 4H)
- EIF5A (eukaryotic translation initiation factor 5A)
- ENO1 (enolase 1)
- ERH (ERH mRNA splicing and mitosis factor)
- FTSJ1 (FtsJ RNA 2'-O-methyltransferase 1)
- GAPDH (glyceraldehyde-3-phosphate dehydrogenase)
- GHITM (growth hormone inducible transmembrane protein)
- GLO1 (glyoxalase I)
- GPN1 (GPN-loop GTPase 1)
- GPN3 (GPN-loop GTPase 3)
- H2AZ1 (H2A.Z variant histone 1)
- HNRNPC (heterogeneous nuclear ribonucleoprotein C)
- HNRNPF (heterogeneous nuclear ribonucleoprotein F)
- HNRNPK (heterogeneous nuclear ribonucleoprotein K)
- HPRT1 (hypoxanthine phosphoribosyltransferase 1)
- HSD17B10 (hydroxysteroid 17-beta dehydrogenase 10)
- ILF2 (interleukin enhancer binding factor 2)
- IMMT (inner membrane mitochondrial protein)
- KARS1 (lysyl-tRNA synthetase 1)
- LDHA (lactate dehydrogenase A)
- LTAP1 (lipid transport auxiliary protein 1)
- MAPRE1 (microtubule associated protein RP/EB family member 1)
- MCTS1 (MCTS1 re-initiation and release factor)
- MDH2 (malate dehydrogenase 2)
- MMADHC (metabolism of cobalamin associated D)
- MRPL17 (mitochondrial ribosomal protein L17)
- MTCH2 (mitochondrial carrier 2)
- MTFP1 (mitochondrial fission process 1)
- NIPA2 (NIPA magnesium transporter 2)
- NONO (non-POU domain containing octamer binding)
- PDIA6 (protein disulfide isomerase family A member 6)
- PGAM1 (phosphoglycerate mutase 1)
- PGK1 (phosphoglycerate kinase 1)
- PKM (pyruvate kinase M1/2)
- POLR2C (RNA polymerase II subunit C)
- PPIA (peptidylprolyl isomerase A)
- PRDX3 (peroxiredoxin 3)
- PRELID3B (PRELI domain containing 3B)
- PRMT5 (protein arginine methyltransferase 5)
- PRPF4 (pre-mRNA splicing tri-snRNP complex factor PRPF4)
- PSMA1 (proteasome 20S subunit alpha 1)
- PSMA2 (proteasome 20S subunit alpha 2)
- PSMA4 (proteasome 20S subunit alpha 4)
- PSMA5 (proteasome 20S subunit alpha 5)
- PSMA7 (proteasome 20S subunit alpha 7)
- PSMB1 (proteasome 20S subunit beta 1)
- PSMB2 (proteasome 20S subunit beta 2)
- PSMB3 (proteasome 20S subunit beta 3)
- PSMB4 (proteasome 20S subunit beta 4)
- PSMB7 (proteasome 20S subunit beta 7)
- PSMC2 (proteasome 26S subunit, ATPase 2)
- PSMD10 (proteasome 26S subunit, non-ATPase 10)
- PSMD13 (proteasome 26S subunit, non-ATPase 13)
- PSMD14 (proteasome 26S subunit, non-ATPase 14)
- RAE1 (ribonucleic acid export 1)
- RAN (RAN, member RAS oncogene family)
- RBBP7 (RB binding protein 7, chromatin remodeling factor)
- RPN1 (ribophorin I)
- RPN2 (ribophorin II)
- RTCB (RNA 2',3'-cyclic phosphate and 5'-OH ligase)
- SAE1 (SUMO1 activating enzyme subunit 1)
- SHMT2 (serine hydroxymethyltransferase 2)
- SLC25A5 (solute carrier family 25 member 5)
- SNRPB (small nuclear ribonucleoprotein polypeptides B and B1)
- SNRPC (small nuclear ribonucleoprotein polypeptide C)
- SNRPD2 (small nuclear ribonucleoprotein D2 polypeptide)
- STIP1 (stress induced phosphoprotein 1)
- STOML2 (stomatin like 2)
- STRAP (serine/threonine kinase receptor associated protein)
- SURF4 (surfeit 4)
- TPI1 (triosephosphate isomerase 1)
- TUFM (Tu translation elongation factor, mitochondrial)
- VBP1 (VHL binding protein 1)
- VCP (valosin containing protein)
- VDAC2 (voltage dependent anion channel 2)
- VPS25 (vacuolar protein sorting 25 homolog)
- XRCC6 (X-ray repair cross complementing 6)

Gene set: Glycogen storage disease due to phosphoglycerate kinase 1 deficiency ORPHA:713
